90S preribosome
Canis lupus familiaris, Gene Ontology annotations

A large ribonucleoprotein complex considered to be the earliest preribosomal complex. In S. cerevisiae, it has a size of 90S and consists of the 35S pre-rRNA, early-associating ribosomal proteins most of which are part of the small ribosomal subunit, the U3 snoRNA and associated proteins.

Identifier: GO:0030686
Parent terms: is a preribosome
Child terms with annotated genes: Noc1p-Noc2p complex (1); Noc4p-Nop14p complex (2); Pwp2p-containing subcomplex of 90S preribosome (5); UTP-C complex (2); Mpp10 complex (4); PeBoW complex (3)
Aspect: cellular component
Evidence codes: IBA biological aspect of ancestor; IEA electronic annotation

Genes annotated directly (1):
- LOC610048 (pre-rRNA-processing protein TSR1 homolog): part of, IBA

Genes annotated directly: part of, IBA; IEA (5):
NOP9, BMS1, KRI1, SRFBP1, UTP20

Genes annotated directly: part of, IEA (10):
- A0A8I3MXB5
- CMSS1 (cms1 ribosomal small subunit homolog)
- HEATR1 (HEAT repeat containing 1)
- NAT10 (N-acetyltransferase 10)
- NOL10 (nucleolar protein 10)
- RPS7 (ribosomal protein S7)
- SLX9 (SLX9 ribosome biogenesis factor)
- TBL3 (transducin beta like 3)
- UTP4 (UTP4 small subunit processome component)
- WDR46 (WD repeat domain 46)

Further genes annotated to more specific terms (17):
- A0A8I3MWI6
- BOP1 (BOP1 ribosomal biogenesis factor)
- IMP3 (IMP U3 small nucleolar ribonucleoprotein 3)
- IMP4 (IMP U3 small nucleolar ribonucleoprotein 4)
- MPHOSPH10 (M-phase phosphoprotein 10)
- NOC2L (NOC2 like nucleolar associated transcriptional repressor)
- NOC4L (nucleolar complex associated 4 homolog)
- NOL6 (nucleolar protein 6)
- NOP14 (NOP14 nucleolar protein)
- PES1 (pescadillo ribosomal biogenesis factor 1)
- PWP2 (PWP2 small subunit processome component)
- RRP7 (ribosomal RNA processing 7 homolog)
- UTP18 (UTP18 small subunit processome component)
- UTP6 (UTP6 small subunit processome component)
- WDR12 (WD repeat domain 12)
- WDR3 (WD repeat domain 3)
- WDR36 (WD repeat domain 36)
